neurofibrosarcoma
Homo sapiens, Harmonizome dataset DISEASES Text-mining Gene-Disease Association Evidence Scores

Set type: disease
Association: gene-disease associations from automated text-mining of biomedical literature
Measurement: association by text-mining

Genes (34):
- NF1 (neurofibromin 1)
- INSRR (insulin receptor related receptor)
- PRNT (prion locus lncRNA, testis expressed)
- ILF3 (interleukin enhancer binding factor 3)
- NUMBL (NUMB like endocytic adaptor protein)
- NFIC (nuclear factor I C)
- NFIX (nuclear factor I X)
- MXI1 (MAX interactor 1, dimerization protein)
- XRCC5 (X-ray repair cross complementing 5)
- S100A1 (S100 calcium binding protein A1)
- SHC2 (SHC adaptor protein 2)
- FES (FES proto-oncogene, tyrosine kinase)
- FGR (FGR proto-oncogene, Src family tyrosine kinase)
- THRA (thyroid hormone receptor alpha)
- NF2 (NF2, moesin-ezrin-radixin like (MERLIN) tumor suppressor)
- S100P (S100 calcium binding protein P)
- ROS1 (ROS proto-oncogene 1, receptor tyrosine kinase)
- DCK (deoxycytidine kinase)
- B3GAT1 (beta-1,3-glucuronyltransferase 1)
- HLA-E (major histocompatibility complex, class I, E)
- AGO2 (argonaute RISC catalytic component 2)
- MYB (MYB proto-oncogene, transcription factor)
- KITLG (KIT ligand)
- CLDN1 (claudin 1)
- MAG (myelin associated glycoprotein)
- CLDN7 (claudin 7)
- PIDD1 (p53-induced death domain protein 1)
- CDC42 (cell division cycle 42)
- TAP1 (transporter 1, ATP binding cassette subfamily B member)
- PTPRC (protein tyrosine phosphatase receptor type C)
- ERBB3 (erb-b2 receptor tyrosine kinase 3)
- NRAS (NRAS proto-oncogene, GTPase)
- ZHX2 (zinc fingers and homeoboxes 2)
- PPY (pancreatic polypeptide)
